# double-stranded DNA endonuclease activity

Organism: Danio rerio
Source: Gene Ontology annotations
Aspect: molecular function
Evidence codes: IBA biological aspect of ancestor; IGI genetic interaction

Catalysis of the hydrolysis of ester linkages within a double-stranded DNA molecule by creating internal breaks.

Genes annotated directly (2):
- rag1 (recombination activating 1): contributes to, IGI with rag2 PMID:30061602; IBA
- rag2 (recombination activating gene 2): contributes to, IGI with rag1 PMID:30061602

Identifier: GO:1990238
Synonyms: double-stranded DNA endodeoxyribonuclease activity
Parent terms: is a DNA endonuclease activity; is a hydrolase activity, acting on ester bonds
